# steroid 21-monooxygenase activity

Organism: Xenopus laevis
Source: Gene Ontology annotations
Aspect: molecular function
Evidence codes: IEA electronic annotation

Catalysis of the reaction: A C(21) steroid + [reduced NADPH--hemoprotein reductase] + O2 = a 21-hydroxy-C(21)-steroid + [oxidized NADPH--hemoprotein reductase] + H2O.

Genes annotated directly (1):
- cyp21a2.L (cytochrome P450 family 21 subfamily A member 2, gene 1 L homeolog): enables, IEA

Identifier: GO:0004509
Synonyms: steroid 21-hydroxylase activity
Parent terms: is a steroid hydroxylase activity; is a oxidoreductase activity, acting on paired donors, with incorporation or reduction of molecular oxygen, reduced flavin or flavoprotein as one donor, and incorporation of one atom of oxygen
